BARX1 (Homo sapiens): relations recorded in curated interaction databases

BARX1 interacts with CYP17A1 (IntAct/BioGRID) [PMID 21988832]; DCPS (BioGRID) [PMID 29478914]; FOXA3 (IntAct/BioGRID) [PMID 25609649]; FOXS1 (IntAct/BioGRID) [PMID 25609649]; HOXD9 (IntAct/BioGRID) [PMID 21988832]; MAPK6 (IntAct/BioGRID) [PMID 21900206]; RPS6KA3 (IntAct/BioGRID) [PMID 21900206]; UBC (BioGRID) [PMID 23314748].